# embryonic organ development

Organism: Macaca mulatta
Source: Gene Ontology annotations
Aspect: biological process
Evidence codes: IBA biological aspect of ancestor; IEA electronic annotation

Development, taking place during the embryonic phase, of a tissue or tissues that work together to perform a specific function or functions. Development pertains to the process whose specific outcome is the progression of a structure over time, from its formation to the mature structure. Organs are commonly observed as visibly distinct structures, but may also exist as loosely associated clusters of cells that work together to perform a specific function or functions.

Genes annotated directly: involved in, IBA (9):
- ERCC3 (ERCC excision repair 3, TFIIH core complex helicase subunit)
- GATA3 (GATA binding protein 3)
- PBX1 (PBX homeobox 1)
- PBX2 (PBX homeobox 2)
- PBX3 (PBX homeobox 3)
- PBX4 (PBX homeobox 4)
- TEAD1 (TEA domain transcription factor 1)
- TEAD2 (TEA domain transcription factor 2)
- TEAD3 (TEA domain transcription factor 3)

Genes annotated directly: involved in, IEA (6):
PKD2, HOXB7, A0A5F8A5A0, PDGFRB, UTP25, CTNNB1

Further genes annotated to more specific terms (159):
A0A1D5QN46, ACVR1, ALDH1A3, APLNR, ASB2, ASCL2, ATF4, ATP6V1B1, ATP8A2, BMP7, CCDC39, CDC40, CDC42, CHD7, CHRD, CITED2, CLRN2, COBL, COL2A1, CRB2, CXCL8, DLL1, DNAAF1, DNAAF19, DSCAML1,
DVL1, DVL2, DYNC2I1, E2F7, E2F8, ECE1, EDN1, EDNRA, EFEMP1, EIF4A3, EN1, EN2, ENG, EPHB2, EYA1, FBN1, FBN2, FGFR2, FOLR1, FOXF1, FOXF2, FOXH1, FZD5, GATA4, GCM1,
GGNBP2, GSC, HES1, HEY2, HIPK1, HIPK2, HOXA1, HOXA11, HOXA3, HOXA4, HOXB4, HOXB9, HOXC11, HOXC4, HOXC9, HOXD11, HOXD3, HOXD9, HPN, ID2, ID3, IGF2, IHH, IL3, IRX5,
KCNQ1, KDM2B, KDR, KIT, KITLG, KMT2A, LHX1, LMO2, LRIG1, MEGF8, MESP1, MFAP2, MFAP5, MTHFD1L, MYO3B, MYO6, NECTIN1, NECTIN3, NEUROD1, NEUROG1, NIPBL, NKX2-6, NOG, NOTCH1, NOTCH2,
NPHP3, OSR1, OTOP1, PCSK5, PDGFA, PDGFRA, PHACTR4, PITX2, PKD1, PKDCC, PLK4, PLS1, PLXNA4, POU3F4, PPIL1, PPP1R35, PRICKLE1, PROX1, RARB, RARRES2, RBP4, RBPJ, RNF112, RYR2, SALL1,
SIX2, SIX3, SMO, SOBP, SOD1, SOX11, SOX15, SOX17, SOX9, SPARC, STRA6, TAF10, TBC1D23, TBX2, TBX20, TBX3, TBX4, TFEB, TGFB1, TGFB2, TGFBR2, TH, TIFAB, TMED2, TMIE,
TNF, TPO, TPRN, TTC39C, VANGL2, WHRN, WNT1, ZFPM1, ZIC3

Identifier: GO:0048568
Synonyms: embryonic organogenesis
Parent terms: is a animal organ development; part of embryo development
Child terms with annotated genes: embryonic placenta development (16); notochord development (6); embryonic camera-type eye development (13); embryonic heart tube development (37); embryonic hemopoiesis (10); embryonic organ morphogenesis (108); embryonic digestive tract development (15); labyrinthine layer blood vessel development (4); embryonic lung development (2); embryonic liver development (1); embryonic brain development (9)
